Disease: Deep thrombophlebitis
Species: Homo sapiens
Database: DisGeNET, all sources
UMLS: C0151950
Class: Disease or Syndrome

Score below 0.1, mostly text-mined (16):
PROS1, CRP, F5, IL6, ITGAM, LEP, SERPINE1, PROC, CCL2, TFPI, LIPG, ADAMTS13, TLR9, ACSF2, FERMT3, TSPAN33
